1-alpha,25-dihydroxyvitamin D3 24-hydroxylase activity
Bos taurus, Gene Ontology annotations

Catalysis of the hydroxylation of C-24 of 1-alpha,25-hydroxycholecalciferol (25-hydroxyvitamin D3; calcitriol).

Identifier: GO:0030342
Synonyms: 1,25-(OH)2D3 24-hydroxylase activity; calcitriol 24-hydroxylase activity
Parent terms: is a vitamin D 24-hydroxylase activity
Aspect: molecular function
Evidence codes: IBA biological aspect of ancestor

Genes annotated directly (1):
- CYP24A1 (cytochrome P450 family 24 subfamily A member 1): enables, IBA
